# decreased rate of kinetochore sliding during chromosome recapture

Organism: Schizosaccharomyces pombe
Source: PomBase single-locus phenotype annotations

A cellular process phenotype observed in the vegetative growth phase of the life cycle in which the rate, or speed, of kinetochore sliding, i.e. the movement of a kinetochore along spindle microtubules, during mitotic chromosome recapture is decreased.

Genes whose perturbation gives this phenotype (1):
- klp5 (kinesin-8 family plus-end directed microtubule motor Klp5): klp5delta (deletion, microscopy) PMID:27146110

Identifier: FYPO:0005364
Synonyms: decreased rate of chromosome migration during chromosome recapture; decreased rate of chromosome movement during chromosome recapture; decreased rate of kinetochore migration during chromosome recapture; decreased rate of kinetochore sliding along kinetochore microtubule towards spindle pole body during chromosome recapture; decreased rate of kinetochore sliding during chromosome recapture during mitosis; decreased rate of kinetochore sliding during chromosome recapture during vegetative growth
Parent terms: is a abnormal mitotic metaphase chromosome recapture
